r7 part of rostral ventromedial reticular area
Mus musculus (genes given as human orthologs), Harmonizome dataset Allen Brain Atlas Adult Mouse Brain Tissue Gene Expression Profiles

Set type: tissue
Association: gene-tissue associations by differential expression of gene across tissues
Measurement: gene expression by in situ hybridization

High expression (1643):
OLA1, FAM209B, MRFAP1, DDB2, KCNRG, PRRG4, MAGED1, SUFU, TUBA3E, PRAF2, ZDHHC21, ACACA, PPY, OR2C1, VCPKMT, RASGRP3, USP13, IL10RA, XPNPEP2, NACC1, TAFA5, PRSS35, PRODH2, SPN, C16orf78,
PRP4K, IL12RB1, NR2C1, WDR72, CCDC97, MGAT4B, NDE1, CD19, HILPDA, TAS2R38, SAMD15, HMX1, AWAT1, PHYKPL, AGR2, C10orf62, PSMC3, PTOV1, LAMP3, UCP3, CIAO2A, PAQR8, SPMIP8, PSMB2, DCAF8,
RNF222, MID1, RPL13A, ARHGEF1, BIRC3, DDX27, CABP4, LOC100505478, NACA, PPM1D, HGS, UBE3C, HPX, SAMD12, APOA1, PLEKHG4, LTA4H, FECH, PRPF18, MED18, ZSCAN12, SRP68, PFN1, CDC50B, UTP14C,
SHE, GPHB5, GSDMD, YJU2B, OASL, RHOT1, PDE8A, LIN9, NALCN, ZNF3, TTBK1, PCDHB1, DSC2, SMURF1, TMEM50A, ZFYVE9, CCDC8, UGT1A6, ARHGAP42, QNG1, LILRB3, FBXO17, KCNMB2, HAUS2, OR1D2,
IFNG, IL33, USP48, RER1, AKT1S1, SLU7, OR4B1, KCNH8, AMPH, HMX3, FAM221A, UGT2A3, MAPK9, FBXO41, PTCRA, RPL27A, GORASP2, MRGPRG, IL6R, DIS3L, FAM162A, NPFFR2, CEP95, MSH2, SLC9A6,
NLRP9, TLN1, KRT4, SEMA4F, ABAT, BORCS8, PSMD7, SMIM14, PIK3CA, FLT3LG, SNN, AIF1, DAP3, CD3E, PSMC2, GTF3C4, AMBN, FDPS, EIF4EBP3, PTPN5, DOK1, TRPV1, NPB, PPP2R3C, CPTP,
FBXO44, CASP8AP2, TPCN2, C12orf43, GPR139, NME4, GTF2E1, TUBB3, MCPH1, PTPRN, NELFB, PALM2AKAP2, SLC26A3, EIF2S2, RTRAF, NDUFV1, SNURF, ADAM29, FOXA3, C6orf120, IRGM, MC3R, ACTR5, MKNK2, ELAVL1,
ZNF665, IDS, IRGQ, RNF7, PBRM1, GPR183, SLC18A1, SPTSSA, MAP4K5, MED19, XRN2, LYG2, VPS35L, TGFBR3, DND1, RCL1, SRSF3, SH3RF3, PCNX3, RPL23, RCE1, PHF7, PHOX2A, SLC24A4, ABHD10,
RPS27A, GBX2, LYZL6, CPXM1, LRBA, ACTR3, DYNC1LI2, C1orf74, TRMT10B, TRAF3, STUB1, SH3PXD2A, PRKD2, CPSF2, TJP3, ATP5PB, PGC, SPINT4, GPER1, DBNL, FCGBP, PIK3AP1, ZBTB6, MOSPD3, GRAMD2B,
PASK, IRAK1BP1, ELOC, MAPRE1, ADAM19, PHLDA1, FRG1, PARPBP, BTN1A1, PAQR7, WDR70, TMC1, AP1AR, SLC35B4, ZNF208, VWC2L, UQCRC1, EGF, OR10Q1, RAMP2, SYCE2, ZNF319, C2orf76, RPL28, C17orf67,
EPHB4, CRBN, IFI16, PPIA, KBTBD11, BEND3, DDX11, ELL3, PCM1, RFC3, CIB2, ZC3HAV1L, CNDP1, POU4F1, UBR4, CACUL1, KLHL25, NRBP1, RNF6, BICC1, RBM38, RAB29, CYB5D2, GREM1, UBE2A,
ETNK1, HDAC3, ARID4B, SLC25A11, APBB3, IFT172, CDA, STK38L, HTRA2, NAPRT, PRDM10, MIER1, DNAJC6, B3GALT1, COA8, AKAP3, CBX8, IL5RA, RAP1GAP, UBE2N, MOK, GALNT1, ZNF280C, ATP6AP2, SRPRA,
RBM19, NPC1L1, FRMD4B, CEBPA, TAFAZZIN, ST8SIA4, ZNF879, HEATR5A, DUS4L, FAM163A, RBBP5, MMP3, FAM76A, SURF1, WDR89, PHGDH, JUN, TMEM128, CCDC159, LEPROT, DNAJC21, NKAIN3, CARMIL2, SAXO1, NR1H3,
CCDC34, MCM6, RSPH6A, RBFA, CCL13, ENKD1, DCAF6, ADCYAP1R1, WIPI2, USP40, PHKG1, PPP1R27, TRIQK, BCL2L1, KLF7, GPRIN2, PRICKLE1, PHB1, HNRNPAB, OTOP1, ANAPC2, COQ5, P2RX4, SNAP29, AKAP11,
IFNGR1, HSPA12B, GPX2, UBE2W, PNN, INPP5F, MYO9B, SEH1L, PSKH1, TFPT, TAOK2, TYW5, RPP30, IGF1, DDR1, LCN9, GGCT, RPL14, KLHL26, DNAAF9, IQCJ, UCK2, TMEM43, RPS6KL1, RBM4B,
CD46, RBBP4, EDAR, HDAC11, ZNF622, LOC728392, PLEKHB2, MARS1, PGCKA1, SSBP1, HSPA14, LMOD2, H3C8, PXK, MUM1, UCK1, PSMB10, FMN1, FSHB, ZNF235, MBP, BPIFB4, ELAPOR2, LOC730159, RAB22A,
SNX27, PGRMC2, ONECUT2, GLRA2, YTHDC2, WBP2NL, SPACA4, SYCN, IFT74, ZNF189, SEC16B, FAM229B, DHX34, ATP5MJ, USP50, HIKESHI, PLAAT5, PATL2, RBP4, PHF13, SUCLA2, HMGB4, SLC40A1, FAM170B, MXD1,
PLA2G1B, KGD4, CFAP74, PREB, ANO2, OR51E1, SVIL, C2orf81, TSTD2, FN3K, GEMIN5, HDLBP, SUOX, VWA5B1, PLA2G4A, WWP1, NCS1, TMEM54, ABCB8, FASTK, TMEM60, IQSEC1, PAPSS2, TMEM171, NFAT5,
RPL30, GGT6, TPMT, RELB, PSME1, BIN3, MEGF8, ARL5A, PSME2, CCDC110, FAM149A, AOC3, ITSN2, CEP250, ZNF503, PPP1R13B, SYTL5, OCM, NDST2, GPX7, FLOT2, FPGS, CFAP97, PEX11A, AMZ1,
S100A10, PEAR1, IL17D, KRT34, RIC3, PRDM5, CHMP3, HMOX2, SFRP2, FANCA, MRGPRE, RPP40, BYSL, TUT4, OR13J1, ISCA2, EEF1E1, LETM2, SUMO1, IKBIP, CLPX, DECR1, PYROXD1, TPP1, SULT4A1,
ZNF771, ZC3H7B, PLCL1, SHQ1, RHOJ, HOXB4, TBPL2, CCL4, GTPBP8, RPS12, TFPI, MAF1, PAK1IP1, TEX2, POU4F3, SASS6, PCYT1B, AMOTL1, BNIPL, TESMIN, KEAP1, DIO1, SCTR, CCT5, STRA8,
POU2F3, CMSS1, TOX3, RNF14, PKD1L2, ADAMTS6, ALKBH5, SYF2, OR2T6, SCARB2, PFKFB1, MPDZ, CASKIN2, GPR45, SMIM12, RNF115, TUBGCP6, CYP1A1, KATNA1, TMC4, STX7, FRS3, PURG, BCAT2, IMPG2,
METTL9, ARHGAP12, FSIP2, PNPLA6, GPR142, SLC20A1, TEX28, YIPF7, ZNF513, EGFL6, SGO2, ALDH5A1, DPYSL4, TAAR2, DNAH11, DMAC2L, INHBC, TUBB4A, CCNO, EPPK1, SLC38A1, MYBL2, PRELID3A, NECAB2, REEP6,
RND1, APLP1, SNX4, TBCD, FJX1, MANBAL, CRACR2A, GNG3, MCM8, SLC10A5, CPSF7, SLC38A10, ZDHHC4, GREB1L, COA4, RIPPLY2, MPP4, KPLCE, TLR8, GPR75, CD80, LIMA1, TTC9C, GSX2, SGCZ,
TNNI1, MIB2, TAPBP, MUC20, CCT4, DHPS, FNDC11, TAF1D, TXNDC8, ECHS1, RAB39A, CRABP2, ERICH3, RHBDF1, TRAPPC4, EIPR1, CCDC81, PEX11B, TBC1D9B, KMT2C, DSTN, CDC50A, WNT10B, ZNHIT2, SH3BGRL3,
HDAC5, DHX9, YPEL5, ACMSD, CTSV, HNRNPR, LGR5, MRPL54, SKIC3, KRT35, RANBP3, SPRYD3, MTMR3, ZDHHC22, HOGA1, UPK1B, RPP21, WDR18, RPS28, DHX37, TMTC2, SYNGR1, PSAPL1, ATP6AP1, PARVB,
BDKRB2, MIER2, CD300LF, SGF29, ENGASE, THADA, PPM1L, IP6K2, TMEM17, ZNF827, MAVS, TMEM176A, ATP7A, ANKLE1, STBD1, PHLDB2, CNTNAP2, COL25A1, RETN, EXOC3L2, TRIM24, DNASE1, PSENEN, GLOD4, KIF13A,
PITHD1, BCCIP, PRUNE2, UBL5, DOCK9, VARS1, DAPL1, TMEM205, MBD4, GAB1, RWDD4, MYO6, SLC25A53, TBX21, HADH, GYS1, SFT2D2, CSNK1E, EIF2S3, MITF, ZNRD2, LRR1, ALG1, PRPF3, HTT,
RTL8C, ADRA1D, TPD52L2, TESK1, PLAC8, RPL15, FAM149B1, PCLAF, IL5, SERP1, FSD1, SLC1A7, REG3G, CCM2, SEC16A, PIP5KL1, HPCA, HDGFL2, VPS37C, HSF2, MRM1, FLYWCH2, TOR2A, ZNF341, LUM,
IL11RA, CRY2, AQP11, CD180, RPS11, MTR, CFAP96, PGM1, ZNF654, CASKIN1, TSGA10, PRKCA, PSMB7, PLEKHS1, HGH1, OLIG3, LAMB2, NSD2, DNAAF2, ANKS6, CAV1, C1GALT1C1, NIPSNAP1, HAX1, KCTD5,
LRRC8A, PUDP, WDR27, CD55, CLDN4, IL13RA1, PUS3, PSMA7, COXFA4, COPB2, SLC7A6OS, CCS, ATP2C2, GPR153, CHM, KCTD21, PKD2L1, UBE4B, POLQ, PTPRS, STKLD1, IL1A, TMEM14C, CDK15, IKBKB,
MYL12B, PRPF40B, KCNA6, PIGF, ZNF329, KCNJ16, ZFX, TBX15, POT1, CCDC92, ZFYVE19, RPS8, SLC38A9, KHSRP, GTF3C6, SLAMF1, SRRT, MASTL, TMCO4, LRRC63, COG7, NT5C1B, RNF181, HSPE1, SNF8,
VN1R4, TPH2, RNF224, STX19, MMEL1, DUSP2, RUNDC1, SOD1, ADAMTSL1, ADGRF4, SLC9A5, TMEM150C, SLC7A6, UQCR11, LPIN3, CYTL1, COL9A1, APCS, DPYSL2, IQCK, FREM2, AARD, AMER1, NPEPL1, CD164,
F2RL2, MAST4, EVX1, MAP7D3, MGAT2, PMM1, CHMP2A, HMGXB3, BRD8, SPATA3, LIAS, LRP2, DLGAP3, ICAM1, CHRNB3, CD22, HNRNPA2B1, GPC2, OR52J3, SNCG, METTL21A, RASSF5, TSC22D1, NUP58, LY6G6D,
EHMT1, SLC39A9, RMND5A, MRPL57, MSH6, PPP1R9B, PRG2, L3MBTL3, EDNRA, TULP3, TSSK4, FGL2, APOC2, C2orf42, RPS2, PRDM2, HDAC10, FASLG, INTS11, IGF2R, ADAMTS17, RP9, TNNI3K, BDP1, RAP2C,
LIMK2, FBXL17, NR0B2, AJUBA, TEAD4, NUCB2, LAD1, BPNT1, ACSL1, MINDY1, FGD4, SPIC, NUPR2, RRAGC, SCN7A, C1orf146, DLEC1, SZRD1, RDH16, OR6K2, SLC16A12, CNGA2, LDHC, GBE1, HSD3B1,
ZSWIM7, SMAD1, TFE3, DARS2, TMEM63A, ECI1, TFB1M, BET1L, H1-2, TMC3, SYAP1, INTS15, CD226, C15orf40, LIPM, TRMT13, TAF5L, CDC42BPB, LYRM4, HIGD2A, ZSWIM9, RNF144A, ALDH9A1, ZPR1, VRTN,
PLCXD2, LUC7L, ACE2, AMDHD2, GPHA2, BPHL, NUP153, HP1BP3, FOXR1, BEAN1, STK36, LIN52, OR10V1, TPST2, RAB11FIP5, NR1H4, SERPINI1, KCNE3, C16orf95, RRM2B, AARSD1, PPP2R5D, AGO3, UBXN1, SF3B1,
SLC25A14, CRISP2, RAB3GAP2, MLXIP, TAS2R4, TBXA2R, SHH, CUL3, SLC16A6, BPIFA3, CEP164, CD14, HYCC1, GREB1, ENO1, TRMT10A, DPP6, DUOXA1, FASTKD2, GFPT2, ACTA2, TSR3, CIMIP4, SLC39A13, SEPTIN4,
PLSCR4, NINL, TNNT2, DPEP3, KCP, TMEM184B, NEFL, PRDX4, C4orf51, C19orf47, TARS2, UBE2Q2, HEATR6, BNIP3L, APOBEC4, NUS1, GALC, CCDC117, IMMP2L, FXYD3, THUMPD2, SYCP3, CHUK, STON1, KLF6,
NMRK1, FDFT1, MESP2, MRPS15, FAM170A, EBP, ATOX1, RANBP1, CDCA2, PKN2, PSME3, NHSL1, SMAP2, ARHGAP15, FAM217A, SLC35G2, ASB5, PDZK1IP1, FBXL13, KNSTRN, GRAP2, TCHHL1, ZP3, CCNE2, FXYD4,
KIF17, RFC1, PTH, UMODL1, RTL3, ASB11, EZH1, GPAT2, HPGDS, S100A5, PADI2, CCDC90B, CAPN3, TAS2R39, INVS, MRPS34, STRIP1, COLEC11, TMOD2, SNX32, SLC25A22, C6orf136, SMOC2, RHOA, RALGDS,
RPS13, GNG10, IL17RE, AFF1, ZC3H11D, MORN3, COL16A1, EQTN, ABHD11, AZIN1, ROMO1, ANKUB1, POLR2A, IRF7, CCDC169-SOHLH2, SART3, ITGA2, MANEA, MRPS7, KCNG1, SEMA3B, GK2, NSG1, NXPH2, MLXIPL,
SH3BGRL, DCK, MCM3, PDXK, MEIS3, PSMA5, G6PC1, ELAC2, SMURF2, TMEM204, SLCO2A1, KCTD19, KLHL15, ANKRD46, GARIN5B, MDFI, CHRNA7, PHB2, DACT2, SLAMF9, PPP1R15B, OR52I2, SIMC1, DRAXIN, AQP5,
CCNB2, COL15A1, NPVF, CCNDBP1, ISM1, GJD2, TEX30, DBP, C22orf23, EVI2B, ADAM20, BTNL9, CCDC66, FBXO11, ASPNAT, HINFP, CRYGD, HTATIP2, GABARAP, CLSTN3, ARHGAP21, GALNTL5, ADAMTS10, ODF2L, DLX2,
TARM1, KIF27, CLPTM1, HACD1, MKI67, DPH7, GEM, ERF, TLX2, JUNB, SLFN5, KRT6B, BPIFC, BLTP3B, SPACA9, FGGY, CUEDC2, UTS2B, BTBD3, IRAK3, C10orf71, ROR2, PKD1L1, RBM26, C1QTNF6,
TRIM27, LCK, DNAJC12, SHKBP1, TAPT1, FLNA, DRAM2, CYP4F2, LEO1, DRC10, PAK6, KRT28, SC5D, GEMIN4, CLASP1, TSPAN17, FUT1, PTGDR2, PLIN4, PDK3, UBE2D2, CD274, TMUB1, TATDN2, MAOB,
BEST2, ENPP1, CRH, PRELID2, BCORL1, MON1A, POLR1B, VPS50, ASF1B, YTHDF1, UQCRQ, ZBTB21, TPCN1, SRARP, ZBTB10, C6orf15, ANKRD13D, POPDC2, DMRTA1, EPS15, THAP1, FHIP2A, TMEM33, DNAJA1, C16orf86,
ATP1B4, ZNF865, SPRY3, SHROOM4, GPR26, COX16, DUS1L, EFHD2, MED9, TBC1D12, EIF3J, KIT, ADTRP, PLP2, CCR4, LMO2, REG1B, ZBTB41, SPMAP2L, GRINA, LRRC59, CPS1, GRIN3B, STMN4, EDARADD,
CCR1, CYP7A1, ZC2HC1B, GKAP1, RPL7A, PHETA2, OR11A1, PWP1, PHEX, SQLE, NADSYN1, BMS1, ZNF618, FBLN5, MROH1, THAP2, SOX15, MARCO, SPRR1A, OR4N5, UBAP1, SGSM3, SLC7A2, JPH1, GABPA,
EML6, CCDC125, OSR2, TBC1D15, NPAS4, DTL, CD164L2, ASAP2, OR2V2, BAIAP2L1, ARHGEF17, AGPAT2, COL19A1, SH2D6, OR6F1, SYT13, BCAR1, FASTKD5, SKA1, OMD, ITGA10, AP3D1, ACKR2, IL20RA, PRRG1,
CDYL2, MISO1, RNF220, CCR6, OGFOD2, CALML5, ANKRD13C, PCBD2, FBP1, GFER, LRAT, RPL19, RFTN2, AK3, CYP2U1, CDC16, CBX2, PJA1, CDK5RAP1, TMEM225, HNF1A, PTS, AKR1D1, ECH1, TAS2R31,
WDR25, TMEM125, UGCG, FMNL3, DCDC1, NDP, IL4I1, TINAG, GABRG1, NFKBIL1, CIDEB, MMP9, SUCLG1, FBXL9P, AHSG, MYRFL, MRPL33, HOXD3, FHAD1, SINHCAF, PENK, VAT1L, DNAH9, HES7, ELAVL3,
DYDC2, BCAS3, PCDHGA2, CNTN1, EXOSC1, WSCD1, MPZL3, RFX3, S100A14, SELP, TIMM29, ARHGAP26, PBX1, CRYGS, DPT, AP1G1, EMD, SPAST, OMG, COPS7B, TLCD3A, SETD7, NUMA1, AIFM2, TNFRSF14,
SLC25A31, RAB44, TMEM192, ADAT2, ABTB2, GNPNAT1, CWC15, PLG, WRNIP1, OR52L1, TOR1A, LNX2, SLC16A14, GLB1, CFAP107, SERPINB12, SERPING1, TFDP2, STPG4, TRIM32, PRKAR1B, NRG4, PTCD2, SACK1C, PRORP,
RAB2A, FASTKD3, ALX1, TMUB2, GADD45GIP1, ARRDC1, ABCG2, CETN3, NCOA4, GPR88, ABLIM2, CFAP161, RPL17, ASPHD2, CZIB, RGS7, INTS9, FKBP9, ANKAR, SETBP1, GML, NDUFAF7, CTRL, GARNL3, RERE,
MAB21L2, ERH, KDM5D, TLL1, CCNC, SNX17, CRTAC1, PCDHGC3, SMG8, PIGG, FAM185A, CREB3L1, FAF2, ADCY2, UBA3, METTL26, SOS2, OGFOD3, NODAL, RAD9B, H4C16, SBK3, DNM1L, OR10J5, GBGT1,
GIMAP8, GUCY2D, PDCD1LG2, DDX39A, PCDHB12, MYBPC2, OTOP3, IL1B, CP, L3HYPDH, PATE2, CFAP20DC, SIRPB1, NDRG4, SERINC3, TMCO1, GSTP1, MPP2, NR1H2, C17orf75, KDF1, DOK5, RPS7, GPR82, AKAP12,
GATAD1, OR1M1, OR52B2, RPP14, ZNF394, SRP14, ERBIN, TAF11, PRSS42P, TMEM237, ERI1, RSPO2, TOR4A, ZNF358, PSMA8, CAMSAP3, SLC30A9, STAMBPL1, RYK, ACSF3, STK3, ZNF687, SH2D1A, TEX12, DHRS1,
SMPD2, GLDN, SLC2A4, NSDHL, LCA5L, ZNF628, TNS1, GAS2L1, JADE3, PIN4, C19orf53, PIP4P1, PPCS, UBE2E2, WRAP53, B4GALNT2, ARL4A, SMPD1, PPM1G, MGST2, PRPSAP1, CER1, PTPMT1, FBXL7, TCFL5,
SCMH1, TERF1, SGCB, NUCB1, SMC5, SLC37A2, CELF4, COMMD1, ADSS2, GPR108, WDR91, RIIAD1, DNMT3A, LUC7L2, SAE1, QRSL1, OSGIN1, TM7SF2, TTC34, LOC102723903, DCAF10, NHP2, RALA, FEZF1, NUDCD2,
ANKS4B, RIPK2, FOXO4, LCORL, THBD, CD3D, SLC16A7, THTPA, MFAP1, PLEKHG3, SLC35F6, RALYL, SPATA19, MAFK, GATA6, FLII, TSPAN13, POLD2, ALKBH3, PRG3, SUPT6H, FA2H, WNT4, PRSS33, MAG,
SP2, FAM174A, PNRC2, S1PR4, PRRX2, ATG4C, ATRAID, CLEC6A, KPNA7, LEFTY1, SNRPD1, SFRP1, KIF1A, CDKAL1, PLA2R1, SCGB1A1, FAM216B, PISD, MARCHF10, BIVM, G3BP1, CD84, SLC22A2, MSGN1, TMEM169,
LRRC8D, FILIP1L, ANKRD11, LRP2BP, ZNF146, NLRC3, GBA1, ZPLD1, TM9SF4, LRRC42, UGT2B28, HIPK4, SLC25A39, NFE2L1, EIF3K, PDP2, FAN1, CHPT1, SLX4IP, FIBIN, IGFBP3, GFAP, MTRF1L, DPYD, NPHP4,
XIRP2, PCSK2, EMC10, C8B, TRIP6, PKD2L2, FASN, UBA7, TGFB1I1, C1QL4, RCC1L, PKHD1L1, CCNA1, SF3B2, SUSD2, FBXO46, EPB41L1, RIOX1, USP21, EPOP, IL17RB, LHX5, WNT9A, RAD54L, SLC22A3,
ENTPD6, SLC12A4, RSU1, PRKCSH, LOX, ASAH1, DEGS2, PHRF1, EIF4G3, CADPS, WASHC3, ARSA, TSHB, NTN3, ANKRD33, CD248, PRKAB1, SNX14
